Organism: Homo sapiens
Source: miEAA, miRBase Seed family mature

microRNAs (1):
hsa-miR-1282

microRNA set: CGUUUGC
